Organism: Caenorhabditis elegans
Source: Alliance of Genome Resources disease annotations
Evidence codes: IEA electronic annotation

Associated genes (1):
- tsp-17 (Tetraspanin-17): implicated via orthology, IEA based on TSPAN7 (Hsa)

Disease: non-syndromic X-linked intellectual disability 58
A non-syndromic X-linked intellectual disability characterized by mild to moderate intellectual disability and no consistent dysmorphic features that has material basis in hemizygous mutation in the TSPAN7 gene on chromosome Xp11.4.
Identifier: DOID:0112024
Synonyms: INTELLECTUAL DISABILITY, X-LINKED 58; MRX58; TSPAN7-RELATED CONDITION; XLID58; X-linked intellectual developmental disorder 58; X-linked mental retardation 58
Parent terms: is a non-syndromic X-linked intellectual disability; is a X-linked recessive disease
